Organism: Xenopus laevis
Source: Alliance of Genome Resources disease annotations
Evidence codes: IEA electronic annotation

Associated genes (2):
- cblb.L (Cbl proto-oncogene B, E3 ubiquitin protein ligase L homeolog): implicated via orthology, IEA based on CBLB (Hsa)
- cblb.S (Cbl proto-oncogene B, E3 ubiquitin protein ligase S homeolog): implicated via orthology, IEA based on CBLB (Hsa)

Disease: infantile onset multisystem autoimmune disease 3
An infantile onset multisystem autoimmune disease characterized by the onset of various systemic autoimmune manifestations in the first months or years of life that has material basis in homozygous mutation in the CBLB gene on chromosome 3q13.
Identifier: DOID:0061162
Synonyms: ADMIO3; CBLB deficiency
Parent terms: is a autosomal recessive disease; is a infantile onset multisystem autoimmune disease
